Organism: Homo sapiens
Source: Harmonizome dataset GO Biological Process Annotations 2023
Set type: biological process
Association: gene-biological process associations from curated gene annotations
Measurement: association by literature curation

Genes (311):
PDGFA, BMPER, ICAM1, TRIM5, EPHA8, IL11, FPR2, PELI2, KSR1, IL34, CCL3L1, EIF2AK2, IAPP, ELANE, CCL21, HMGB1, MYDGF, CCL25, MEF2C, IQGAP1, PDGFRB, GPNMB, FGFR2, TLR9, OR2AT4,
APP, IGF1R, FGF4, XCL2, NOTCH1, CSF1R, RIT2, SEMA7A, KIT, IGF1, EGF, ARL6IP5, TIRAP, FGF21, TAOK2, TMEM106A, FBXW7, IRAK1, CRKL, RYK, MMP8, ARRB1, MAP2K7, PLA2G5, ADCYAP1,
ADRB3, TAOK3, PRKD2, ADRA1D, SLC30A10, THBS1, SPRY2, EGFR, CCL2, BRAF, CD24, PRKCA, GHR, ROR1, MAP4K1, CD36, CHI3L1, FGFR3, EDN1, PLCE1, CCR7, VEGFA, CCL23, LRRK2, MARCO,
TGFB1, PDE8A, GFRAL, GLIPR2, HTR2C, DOK6, CHRNA7, FGF19, JCAD, DIRAS1, PDGFRA, SEMA4C, DUSP19, MAP2K1, CIB1, STK25, DHX33, DRD4, SOD1, BMP2, FSHR, BMP4, AMH, EPGN, SLAMF1,
TPD52L1, S100A12, NECAB2, ROR2, THPO, GPER1, CALCR, TNF, NOTCH2, RAPGEF2, DOK5, PTPN22, DOK2, SERPINF2, LAMTOR1, DENND2B, MTURN, CCL24, RASGRP1, HLA-DRB1, SOX2, GHRL, DDT, XCL1, IGF2,
PTPN11, PRKCZ, FGA, ADRA2A, FLT4, MFAP3, PIK3R5, HRAS, PRXL2C, MT3, RAF1, SCIMP, MST1R, MAPK3, ADAM9, ART4, ANGPT1, RAMP3, P2RY1, TRAF7, CD81, ALKAL1, CXCL17, KLHDC10, GRM4,
OPRM1, INSR, CD44, GH1, WWC1, LAPTM5, CCL14, GAREM1, NTRK1, CCL5, GPR55, DOK3, LPAR1, TNFSF11, PDCD10, ALOX12B, NDRG4, S100A7, SYT14P1, PLA2G1B, ALKAL2, TENM1, CCL19, DSTYK, SHC1,
CCL11, NODAL, AGER, FFAR4, TGFA, PTPRJ, MUSK, ROBO1, CCL8, ADRA1B, CD74, GATA4, TGFBR1, INS, FGF1, NTF3, RAP1A, ABCA7, APELA, ZNF622, MOS, F2R, HTR2A, FERMT2, TIPE3,
KDR, CCL26, P2RY6, FGF2, GPR183, EZH2, PDGFB, NTRK2, MID1, GPR37L1, PHB2, EDN3, HTR2B, PLA2G2A, PPIA, TGFB2, DDR1, CCL22, ADRB2, TLR4, LGALS9, NOD2, LILRP2, ERBB2, CARD9,
PDGFD, AVPR1B, MAP3K12, IL1B, CCL15, C5AR1, MAP2K5, PTPRC, CCL1, FGFR1, DOK4, GAS6, DAB2IP, ADAM8, PIK3R6, PLCG2, FCRL3, NTRK3, DIRAS2, DDR2, PDGFC, ROCK1, CCL3, BCAR3, NELL1,
ROCK2, PHB1, MFHAS1, CCL16, CCL20, ALOX15, RET, IL26, ADRA2B, FGFR4, PIK3CG, ADRA2C, TBX1, CRIPTO, FLT1, INAVA, CCN2, IL6, FGG, PTK2B, ERP29, ARRB2, OSM, LIF, CCL18,
FGB, CCL4, ETFA, PYCARD, APOE, TAOK1, CD4, NPNT, NEK10, F2RL1, FLT3, CCR1, AVPI1, NRG1, CARTPT, CCL13, HAND2, GPR37, FGF18, CD40, ERBB4, CCL7, GSDME, TEK, CCL4L1,
CX3CL1, GDF15, ACKR3, ARHGAP8, GCNT2, LEP, IGFBP6, TREM2, CAV2, CCL17, FGF10

Gene set: positive regulation of MAPK cascade
Any process that activates or increases the frequency, rate or extent of signal transduction mediated by the MAPK cascade. (Gene Ontology, GO_0043410)
Link: http://amigo.geneontology.org/amigo/term/GO_0043410
